# Desquamative Interstitial Pneumonia

Organism: Homo sapiens
Source: Harmonizome dataset DisGeNET Gene-Disease Associations
Set type: disease
Association: gene-disease associations curated from genetic association studies
Measurement: genetic association by data aggregation from genome-wide association and other genetic association studies

An idiopathic interstitial pneumonia that is characterized by the accumulation of bronchiolocentric alveolar macrophages in alveolar spaces and interstitial inflammation and involves mild bronchiolar fibrosis and chronic inflammation. (Human Disease Ontology, DOID_0050158)

Genes (9):
- SPP1 (secreted phosphoprotein 1)
- SFTPC (surfactant protein C)
- IL13 (interleukin 13)
- CSF2 (colony stimulating factor 2)
- CXCR4 (C-X-C motif chemokine receptor 4)
- COMT (catechol-O-methyltransferase)
- SFTPB (surfactant protein B)
- SLC6A3 (solute carrier family 6 member 3)
- ABCA3 (ATP binding cassette subfamily A member 3)

Link: https://www.disgenet.org/browser/0/1/0/C0238378
